Structure: labellar taste bristle chemosensory neuron
Species: Drosophila melanogaster
Database: Alliance of Genome Resources curated wild-type expression
Description: Chemosensory neuron that innervates a labial taste bristle. There are 2-4 of these innervating each bristle (Shanbhag et al., 2001).
Identifier: FBbt:00051978
Synonyms: labellar taste bristle GRN; labial taste bristle gustatory neuron
Parent terms: is a labellar taste bristle sensory neuron; is a gustatory receptor neuron of the labellum
Child terms with annotated genes: bitter-sensing neuron of labellar taste bristle (4); high salt-sensing neuron of labellar taste bristle (3); sugar-sensing neuron of labellar taste bristle (2); water-sensing neuron of labellar taste bristle (1); low salt-sensing neuron of labellar taste bristle (2)

Genes expressed here (3):
- alka (alkaliphile): (adult stage, in situ reporter) PMID:36941450
- ppk23 (pickpocket 23): (adult stage, RNA in situ) PMID:22632976; (adult stage, in situ reporter) PMID:22632976
- ppk29 (pickpocket 29): (adult stage, RNA in situ) PMID:22632976

Further genes annotated to more specific terms (11):
- fuss (fussel)
- Gr22f (Gustatory receptor 22f)
- Gr33a (Gustatory receptor 33a)
- Gr59c (Gustatory receptor 59c)
- Gr5a (Gustatory receptor 5a)
- Gr64f (Gustatory receptor 64f)
- Ir25a (Ionotropic receptor 25a)
- Ir76b (Ionotropic receptor 76b)
- Ir7c (Ionotropic receptor 7c)
- Ir94e (Ionotropic receptor 94e)
- ppk28 (pickpocket 28)
